Transcription factor: NFYA (nuclear transcription factor Y subunit alpha)
Species: Homo sapiens
Database: ChEA3 tissue library, lung
Content: genes co-expressed with the factor in samples of this tissue

Co-expressed genes (300):
BRPF3, SUCO, HSF2, HSP90AB1, MEX3A, KDM5B, ZNF184, NFXL1, HTATSF1, ZBTB9, NUP153, TUBB, MARCKSL1, SRPK1, NACAD, MARCHF5, NCBP2, HDAC2, PLAA, HNRNPA3P12, GPR153, KDM1A, REPS1, VANGL2, IWS1,
KPNA1, FAM171A1, MEX3C, TUBBP1, ELP2, NSF, ZNF239, ZBTB39, PAIP1, RPS7P14, ATAT1, KHDRBS1, TRMT10A, XPO6, RP11-84O12.2, SEPHS1, RPL37P2, PPP2R5D, SLC7A6OS, PARP1, ZBTB12, ZFPL1, GORASP2, RP3-406A7.3, RARS1,
SMG7, RP4-654H19.2, SMARCC1, RANBP9, CCT8, ZMYM3, GPR173, MEN1, COPG2, RP3-455J7.3, KDM1B, ARPC3P1, RAD21, CS, EFNB3, RTL6, SOX9, PRDM10, YRDC, ZBED4, CAPRIN1, PIAS3, PHF8, PHF13, MMADHC,
PABPC1, ZNF318, HNRNPA1, PATL1, CCDC117, RAI14, RP11-112N23.1, CHERP, RP11-613F7.1, KMT5B, TOMM20, ZDHHC6, PREP, MED26, CCNJ, MAP3K7, DNAJC1, KAT6A, PRRG1, HNRNPA3P4, EIF2A, XPO5, HMGB2, CRIP2, TCF3,
EHMT2, TMTC4, RNF2, ZNF607, EPCAM, ZFP69B, MAD2L2, WDR5, TFDP1, PROSER1, NINL, DEK, SEC24B, CARNS1, FRAT2, PRR36, TDG, ANKRD18EP, SCAF4, SMIM13, ILF3, LMNB1, ARCN1, ZNF217, DPM1,
AFG2B, UBQLN2, TIPRL, ZNF711, ZNF304, SAP130, DHX9, ZBTB5, RLF, LATS1, TGIF2, MMUT, KLHDC3, ARHGAP19, PRRC2A, TUBB2B, GMEB2, ACTBP6, UTP3, NKRF, RBM12, NUP160, B4GALNT4, LRRC42, TMEM25,
CTD-2319I12.10, LSM12P1, PLAGL2, YBX1P2, NUCKS1P1, CDC7, FBXO41, SPIN4, HMCES, PATZ1, SMPD4, COL9A3, NONO, NT5DC2, KBTBD2, ZNF384, TRIM27, TCFL5, ZKSCAN8, SLC39A6, ZSCAN9, CILK1, CBX1, GNAS, PACSIN1,
STMN1, CUL7, BCL9, SPTY2D1, CMTR1, SLC35F2, DNAJB7, ZNF134, CRISPLD1, E2F3, TLCD3A, FUBP1, HS2ST1, TENM3, AC110615.1, ETNK2, MCM6, PRDX2, GNB1, UBA1, ACTL6A, TRERF1, MED12, ADNP2, POM121,
DDI2, CBX2, YWHAQ, DIRAS1, MED23, ZBTB33, ATIC, FMC1-LUC7L2, MAML1, EEF1A1, UBE2G1, RPL7P13, PPIL1, STAU1, NAT10, CDK5R1, HIC2, SF3A3, TTLL4, TMEM183A, ARFIP1, XRCC6, TRIM39, TIMM23, ST8SIA2,
SDAD1, SPTB, MDC1, PRDM4, HNRNPUL2-BSCL2, CLSTN1, ADGRB2, CNOT11, LRRC61, ATAD3A, KLHL17, ELOCP19, MAST2, PPP1R8, UBTD2, TFG, TM9SF4, YTHDF1, ZWINT, SEPTIN3, PPIG, PUM1, STIP1, SOX4, ZXDB,
NPM1P9, MAGEF1, EPHB3, BTN2A1, RIMOC1, NDUFS2, ZSWIM4, JAGN1, PJA1, EIF3E, XRCC5, BYSL, SHROOM2, LPAR2, EIF3H, ARHGEF19, KLHL12, DDX28, SBK1, ZNF823, PRRC1, IPO5, CCHCR1, IL17RD, MAGED4B,
UBQLN4, OSBP, AMOT, ATRIP, UBN1, STRN, POM121C, RIOK1, INTS12, ARMCX2, HOXC12, TIGD3, PSME3, UBAP2L, PPP2CA, NEMP1, FIGNL1, ZNF614, TMEM121B, TMEM201, SEC24A, TMEM87B, DLG3, NCOA6, MDK
